Organism: Homo sapiens
Source: Harmonizome dataset TargetScan Predicted Nonconserved microRNA Targets
Set type: microRNA
Association: target gene-microRNA associations predicted using nonconserved miRNA seed sequences
Measurement: association by computational motif search

Genes (377):
HSD17B12, SERPINA1, PRPF38A, CARD8, LNX2, ZNF236, HSD17B4, MCCC2, ARSB, SPA17, TLDC2, ACYP1, ZNF345, ZMYM5, PNRC2, KIAA0232, MTNAP1, SLC45A4, CXCL8, MDH1B, KALRN, LONRF1, KIF23, CASP10, ZKSCAN3,
CCDC91, HSPE1-MOB4, MEGF10, KRR1, HDAC2, EVA1A, PPP1R1C, TFB1M, PON2, LAMTOR5, MOB4, FBN1, CDKL4, RNFT1, YTHDC2, PDLIM5, NR2C1, TRMT61B, ANO6, CUTC, TP53TG3B, FBXO39, SCML1, TP53TG3C, ADAMTS1,
TINF2, FUT1, MMP8, PABPC1L2A, PRKRIP1, ERCC6, CFAP52, DYNAP, MAVS, SLC7A11, HOXB3, CFAP97, POGLUT3, POTEA, BMPR1A, RAB11FIP1, ARID2, MOB1A, PARS2, SLC11A2, PTPRO, ACAP2, TMPO, TARDBP, LEPR,
STK3, CFAP298, MEIOC, NT5C2, YY2, PATJ, IQCB1, CA8, JCHAIN, MYO5B, ELF1, C2CD4A, TNFSF13B, RBBP6, STIL, SPOCK3, PRSS12, NRAS, FCRL1, FTH1, ALG10B, PHF11, ZFP42, TJP2, GPAT3,
MACROH2A2, LRRC10, VIT, BICRAL, ANKRD54, MRC1, ABRACL, SASH3, GSR, NHP2, CH25H, AGGF1, ZCCHC4, NANOGNB, SMKR1, BTAF1, DSC1, CSF2RB, KDM6A, LXN, DPY19L1, ZDHHC6, FCMR, ACVR1C, SF3B1,
FAM199X, COL24A1, CPLANE1, DIP2C, SLC35D3, RYR2, SPAG1, AKAP8, H2BC5, STAU2, STK17B, SIRAL1, A1CF, DDX21, CAPRIN1, MYSM1, TANC1, RBMX, FAM169A, AIFM2, GPR137B, INTS2, HPGDS, FOXO3, BAG4,
GLYATL3, PELO, MCL1, COBLL1, CLK4, NR3C1, MXRA7, TMEM235, PEAK1, HIPK4, CRTC3, SEM1, GIN1, SHISA4, ZMAT3, SLC25A16, TAX1BP1, PTGS1, TAFA1, CBLN2, USP50, PKHD1, EIF4E3, CELF3, TLCD4,
PCDH11X, FANCD2, SEL1L, OMD, FBXO8, CCNB2, CHM, HORMAD1, TRIM17, BAG5, LEPROT, ZWILCH, CX3CR1, HMGCS2, AKR7A3, PCNP, ADGRL3, NOTCH2, DEFB129, ALKAL1, FKBP15, SLC4A5, PRR27, ABHD18, USP1,
ADGRF1, IRF8, PIGC, SIAH2, RBM6, ZBTB46, TRIM6-TRIM34, CCDC141, CIBAR1, PLD5, TRIM34, MAP4, CDH3, BNIPL, PTPN21, RFK, ARL13A, LAP3, IFFO2, CFHR5, RREB1, GNB4, B3GALT2, CHL1, CLHC1,
C1S, NDUFAF7, GJB7, ARRDC5, ASAH1, EIF3A, CYP3A4, LONP2, OR7A5, TECRL, DCAF4, LRRFIP2, AKR7L, SART3, PDXK, MACIR, TMEM50B, CASP8AP2, ORC2, LIX1, TRAK2, CLDN8, TIMM21, FGF5, RNF186,
PHTF1, RAB8B, JAZF1, PRDX6, GPR143, KPNA3, ZNG1F, DSCAML1, MACO1, ZNG1A, CD226, FKBP3, GRAMD1C, LOC100505549, CTBS, ZNG1C, SEC14L1, SRI, ARID4A, SLC38A1, ZNG1E, NAMPT, NOAZFP, CFAP47, CDCA4,
SP4, SEMA5A, PPFIBP1, DPY19L2, ZNG1B, DDO, ZNF214, BEST3, BNIP2, MMD, CAAP1, DNASE2, KCNK1, UBR3, SYNCRIP, ESYT1, TGM2, RTN3, EPHA7, SMIM14, PAK2, ZNF789, CAMK2D, LY75, ELAPOR2,
CDK5R1, ZNF112, SLC4A7, ZNF160, PJA2, METTL14, POLI, AREL1, C15orf61, CHMP2B, SLC30A10, SLC25A24, SLITRK1, GPR37, CD2BP2, SMIM13, CPPED1, PDHX, RNF6, NT5C1B, KCTD16, OPN3, GNGT1, RASGRF2, MKLN1,
MIPEP, CPM, ANKRD33B, CANX, KPNA4, ZBTB26, ZNF781, MBLAC2, DUSP11, IRS1, NDUFA9, TSFM, KLF10, RHOBTB3, FAM219B, TBCEL, NPNT, MTMR2, ZMYM1, ZCCHC10, DDR2, ZNF572, GSG1, GUCY2C, NCAPH,
SEPTIN10, SPPL3, RPIA, SFMBT2, TTYH3, RAD9B, KRTAP2-3, ANKRD34C, WDR77, TGS1, PM20D1, AKAP5, SPTLC1, TMEM117, ENTPD3, SLC44A1, GCLC, PPP3R2, TIGD3, SLC66A1LP, ENTHD1, ZNF512, GCA, TMEM132C, DRC12,
PTPRJ, IMPACT

Gene set: hsa-miR-3168
Link: http://www.targetscan.org/cgi-bin/targetscan/vert_70/targetscan.cgi?mirg=hsa-miR-3168
